Compound: ACAMPROSATE CALCIUM
Species: Homo sapiens
Database: DGIdb

Targets (25):
- GABRA1 (gamma-aminobutyric acid type A receptor subunit alpha1): positive modulator; ChEMBL
- GABRA2 (gamma-aminobutyric acid type A receptor subunit alpha2): positive modulator; ChEMBL
- GABRA3 (gamma-aminobutyric acid type A receptor subunit alpha3): positive modulator; ChEMBL
- GABRA4 (gamma-aminobutyric acid type A receptor subunit alpha4): positive modulator; ChEMBL
- GABRA5 (gamma-aminobutyric acid type A receptor subunit alpha5): positive modulator; ChEMBL
- GABRA6 (gamma-aminobutyric acid type A receptor subunit alpha6): positive modulator; ChEMBL
- GABRB1 (gamma-aminobutyric acid type A receptor subunit beta1): positive modulator; ChEMBL
- GABRB2 (gamma-aminobutyric acid type A receptor subunit beta2): positive modulator; ChEMBL
- GABRB3 (gamma-aminobutyric acid type A receptor subunit beta3): positive modulator; ChEMBL
- GABRD (gamma-aminobutyric acid type A receptor subunit delta): positive modulator; ChEMBL
- GABRE (gamma-aminobutyric acid type A receptor subunit epsilon): positive modulator; ChEMBL
- GABRG1 (gamma-aminobutyric acid type A receptor subunit gamma1): positive modulator; ChEMBL
- GABRG2 (gamma-aminobutyric acid type A receptor subunit gamma2): positive modulator; ChEMBL
- GABRG3 (gamma-aminobutyric acid type A receptor subunit gamma3): positive modulator; ChEMBL
- GABRP (gamma-aminobutyric acid type A receptor subunit pi): positive modulator; ChEMBL
- GABRQ (gamma-aminobutyric acid type A receptor subunit theta): positive modulator; ChEMBL
- GRIN1 (glutamate ionotropic receptor NMDA type subunit 1): inhibitor; ChEMBL
- GRIN2A (glutamate ionotropic receptor NMDA type subunit 2A): inhibitor; ChEMBL
- GRIN2B (glutamate ionotropic receptor NMDA type subunit 2B): inhibitor; ChEMBL
- GRIN2C (glutamate ionotropic receptor NMDA type subunit 2C): inhibitor; ChEMBL
- GRIN2D (glutamate ionotropic receptor NMDA type subunit 2D): inhibitor; ChEMBL
- GRIN3A (glutamate ionotropic receptor NMDA type subunit 3A): inhibitor; ChEMBL, TdgClinicalTrial
- GRIN3B (glutamate ionotropic receptor NMDA type subunit 3B): inhibitor; ChEMBL
- GRM5 (glutamate metabotropic receptor 5): TdgClinicalTrial
- NFE2L2 (NFE2 like bZIP transcription factor 2): DTC
